modification-dependent protein catabolic process
Mus musculus, miEAA, miRPathDB GO Biological process mature

microRNAs (2):
mmu-miR-1960, mmu-miR-682
